desiccation resistance: decreased (sirolimus)
Saccharomyces cerevisiae S288C, Saccharomyces Genome Database phenotype annotations

Parent terms: is a desiccation resistance: decreased

Genes whose perturbation gives this phenotype (1):
- RIM15 (protein kinase RIM15): null, classical genetics PMID:23171550
